microRNA set: Pancreatic Adenocarcinoma
Species: Homo sapiens
Database: miEAA, HMDD precursor

microRNAs (17):
hsa-mir-10b hsa-mir-145 hsa-mir-196a-2 hsa-mir-23b hsa-mir-34a hsa-mir-196a-1 hsa-mir-205 hsa-mir-221 hsa-mir-372 hsa-mir-126 hsa-mir-183 hsa-mir-155 hsa-mir-204 hsa-mir-21 hsa-mir-210 hsa-mir-206 hsa-mir-143
